Gene list: LMO1
Species: Homo sapiens
Database: Harmonizome dataset Pathway Commons Protein-Protein Interactions
Description: LIM domain only 1 (rhombotin 1). This locus encodes a transcriptional regulator that contains two cysteine-rich LIM domains but lacks a DNA-binding domain. LIM domains may play a role in protein interactions; thus the encoded protein may regulate transcription by competitively binding to specific DNA-binding transcription factors. Alterations at this locus have been associated with acute lymphoblastic T-cell leukemia. Chromosomal rearrangements have been observed between this locus and at least two loci, the delta subunit of the T-cell antigen receptor gene and the LIM domain binding 1 gene. Alternatively spliced transcript variants have been described. [provided by RefSeq, Jul 2012] (NCBI Entrez Gene Database, 4004)
Link: http://www.ncbi.nlm.nih.gov/gene/4004
Set type: interacting protein
Association: protein-protein associations from low-throughput or high-throughput protein-protein interaction data
Measurement: association by data aggregation

Genes (9):
- GATA3 (GATA binding protein 3)
- LYL1 (LYL1 basic helix-loop-helix family member)
- LDB1 (LIM domain binding 1)
- ERBIN (erbb2 interacting protein)
- TAL2 (TAL bHLH transcription factor 2)
- SNTA1 (syntrophin alpha 1)
- GABPB1 (GA binding protein transcription factor subunit beta 1)
- TAL1 (TAL bHLH transcription factor 1, erythroid differentiation factor)
- NHLH1 (nescient helix-loop-helix 1)
